# ARID1B

Organism: Homo sapiens
Source: miEAA, NPInter precursor

microRNAs (2):
- hsa-mir-194-2
- hsa-mir-6838
